Relations of Homo sapiens PALM in curated interaction databases, through Pathway Commons

PALM interacts with AHCY (IntAct) [PMID 28877994]; ANLN (BioGRID) [PMID 33961781]; C11orf52 (BioGRID) [PMID 34079125]; CAV1 (BioGRID) [PMID 34079125]; CENPM (BioGRID) [PMID 33961781]; CERS2 (BioGRID) [PMID 33961781]; CFTR (IntAct) [PMID 36012204]; COQ6 (IntAct/BioGRID) [PMID 30021884]; CTDSPL (IntAct/BioGRID) [PMID 27880917]; CTTN (IntAct) [PMID 28877994]; CXADR (BioGRID) [PMID 34079125]; CYB5R3 (BioGRID) [PMID 31536960]; DBN1 (IntAct/BioGRID) [PMID 26496610]; DDX39A (BioGRID) [PMID 32393512]; DIRAS3 (BioGRID) [PMID 34079125]; DMWD (IntAct) [PMID 32814053]; DNAJC5 (BioGRID) [PMID 33957083]; DOK2 (BioGRID) [PMID 33961781]; DPP4 (BioGRID) [PMID 34709727]; DUSP22 (IntAct/BioGRID) [PMID 28514442]; EPB41L4A (BioGRID) [PMID 34079125]; ESR2 (BioGRID) [PMID 29509190]; FLNA (IntAct/BioGRID) [PMID 26496610]; FLOT1 (BioGRID) [PMID 34079125]; FYTTD1 (IntAct/BioGRID) [PMID 26186194, 28514442, 33961781].
PALM interacts with GJA1 (BioGRID) [PMID 34079125]; GJB7 (IntAct/BioGRID) [PMID 28514442, 33961781]; GJD3 (BioGRID) [PMID 34079125]; GRN (IntAct) [PMID 32814053]; HASPIN (IntAct/BioGRID) [PMID 32707033]; HOXB5 (IntAct/BioGRID) [PMID 26186194, 28514442]; HTT (IntAct) [PMID 23275563]; KCNJ2 (IntAct) [PMID 32541000]; KCNK3 (IntAct) [PMID 36012204]; KRAS (BioGRID) [PMID 30639242, 34079125]; LAMTOR1 (BioGRID) [PMID 34079125]; LCK (BioGRID) [PMID 34079125]; LYN (BioGRID) [PMID 34079125]; MAPT (IntAct) [PMID 35063084]; MARCKS (BioGRID) [PMID 34079125]; MED21 (IntAct/BioGRID) [PMID 28514442, 33961781]; MTRF1 (BioGRID) [PMID 33961781]; NAPA (IntAct) [PMID 28877994]; NAPG (IntAct) [PMID 28877994]; NRAS (BioGRID) [PMID 30639242]; NUPR1 (BioGRID) [PMID 32780723]; OCLN (BioGRID) [PMID 34079125]; PHGDH (IntAct) [PMID 28877994]; PLEKHA7 (IntAct) [PMID 28877994]; POT1 (IntAct/BioGRID) [PMID 21044950].
PALM interacts with PTPRG (IntAct/BioGRID) [PMID 27880917]; RAB11A (BioGRID) [PMID 34079125]; RAB35 (BioGRID) [PMID 34079125]; RABGGTA (BioGRID) [PMID 33961781]; RABGGTB (IntAct/BioGRID) [PMID 26186194, 28514442, 33961781]; RAC1 (BioGRID) [PMID 31871319]; RAC2 (BioGRID) [PMID 31871319]; RAC3 (BioGRID) [PMID 31871319]; RASGRF1 (IntAct/BioGRID) [PMID 30021884]; RHOA (BioGRID) [PMID 31871319]; RHOB (BioGRID) [PMID 31871319, 34079125]; RHOC (BioGRID) [PMID 31871319]; RHOF (BioGRID) [PMID 31871319]; RHOG (BioGRID) [PMID 31871319]; RHOJ (BioGRID) [PMID 31871319]; RHOQ (BioGRID) [PMID 31871319]; RHOU (BioGRID) [PMID 31871319]; RND3 (BioGRID) [PMID 31871319]; RNF144A (BioGRID) [PMID 29212245]; RPN1 (IntAct) [PMID 28877994]; RPRD1B (IntAct) [PMID 28877994]; RPSA (IntAct) [PMID 28877994]; RRBP1 (IntAct) [PMID 28877994]; RSPRY1 (IntAct) [PMID 28877994]; SAFB (IntAct) [PMID 28877994].
PALM interacts with SDC4 (IntAct) [PMID 28877994]; SEC13 (IntAct) [PMID 28877994]; SEC23A (IntAct) [PMID 28877994]; SEC23B (IntAct) [PMID 28877994]; SEC24C (IntAct) [PMID 28877994]; SEH1L (IntAct) [PMID 28877994]; SEMA7A (IntAct) [PMID 28877994]; SEPHS1 (IntAct) [PMID 28877994]; SEPTIN2 (IntAct) [PMID 28877994]; SEPTIN7 (IntAct) [PMID 28877994]; SERPINH1 (IntAct) [PMID 28877994]; SET (IntAct) [PMID 28877994]; SETD1A (IntAct) [PMID 28877994]; SF1 (IntAct) [PMID 28877994]; SFPQ (IntAct) [PMID 28877994]; SGF29 (IntAct) [PMID 28877994]; SGTA (IntAct) [PMID 28877994]; SH3GL1 (IntAct) [PMID 28877994]; SH3KBP1 (IntAct) [PMID 28877994]; SHKBP1 (IntAct) [PMID 28877994]; SIPA1L3 (IntAct) [PMID 28877994]; SLBP (IntAct) [PMID 28877994]; SLC25A41 (BioGRID) [PMID 26186194]; SMN1 (IntAct) [PMID 28877994]; SMN2 (IntAct) [PMID 28877994].
PALM interacts with SMTN (IntAct) [PMID 28877994]; SNRNP70 (IntAct) [PMID 28877994]; SNW1 (IntAct) [PMID 28877994]; SNX16 (BioGRID) [PMID 33961781]; SNX9 (IntAct) [PMID 28877994]; SORBS1 (IntAct) [PMID 28877994]; SORBS2 (IntAct) [PMID 28877994]; SPINT1 (IntAct) [PMID 28877994]; SPRED1 (IntAct) [PMID 32814053]; SPTAN1 (IntAct) [PMID 28877994]; SPTBN1 (IntAct) [PMID 28877994]; SQSTM1 (IntAct) [PMID 28877994]; SRC (IntAct) [PMID 28877994]; SRRM2 (IntAct) [PMID 28877994]; SRRT (IntAct) [PMID 28877994]; SSR1 (IntAct) [PMID 28877994]; STOML2 (IntAct) [PMID 28877994]; STON2 (IntAct) [PMID 28877994]; STX7 (BioGRID) [PMID 34079125]; SYNPO (IntAct/BioGRID) [PMID 26496610]; TMEM17 (IntAct/BioGRID) [PMID 26638075]; TMEM185A (IntAct/BioGRID) [PMID 26186194, 28514442]; TOMM40 (BioGRID) [PMID 31536960]; TOP3B (BioGRID) [PMID 35748872]; TRIM25 (BioGRID) [PMID 29117863].
PALM interacts with TRIM67 (BioGRID) [PMID 36215168]; TTR (IntAct) [PMID 32814053]; VDAC3 (BioGRID) [PMID 31536960]; WFS1 (IntAct) [PMID 32814053]; ZBTB18 (IntAct) [PMID 35800763]; ZDHHC23 (BioGRID) [PMID 33961781]; ZFPL1 (BioGRID) [PMID 34079125]; ZNF624 (IntAct/BioGRID) [PMID 30021884]; ZPBP2 (BioGRID) [PMID 33961781].